# Carbon-nitrogen ligases (CNLIG)

Organism: Drosophila melanogaster
Source: FlyBase gene groups

Unclassified carbon-nitrogen ligases (OCNLIG) (8):
Naprt, Adss, ACC, Ctps, Ass, pug, e, Hcs

Cyclo-ligases (CLIG) (2):
- Gart (GART trifunctional enzyme)
- Mthfs (Methenyltetrahydrofolate synthetase)

Acid-amino acid ligases (AALIG) (18):
- Gclc (Glutamate-cysteine ligase catalytic subunit)
- TTLL4B (Tubulin tyrosine ligase-like 4B)
- TTLL15 (Tubulin tyrosine ligase-like 15)
- Ppcs (Phosphopantothenoylcysteine synthetase)
- TTLL6B (Tubulin tyrosine ligase-like 6B)
- TTLL12 (Tubulin tyrosine ligase-like 12)
- Gss2 (Glutathione synthetase 2)
- TTLL1B (Tubulin tyrosine ligase-like 1B)
- TTLL6A (Tubulin tyrosine ligase-like 6A)
- Fpgs1 (Folylpolyglutamate synthase 1)
- TTLL3B (Tubulin tyrosine ligase-like 3B)
- Gss1 (Glutathione synthetase 1)
- TTLL5 (Tubulin tyrosine ligase-like 5)
- TTLL1A (Tubulin tyrosine ligase-like 1A)
- TTLL3A (Tubulin tyrosine ligase-like 3A)
- Fpgs2 (Folylpolyglutamate synthase 2)
- Paics (PAICS bifunctional enzyme)
- TTLL4A (Tubulin tyrosine ligase-like 4A)

Acid-ammonia ligases (AMMLIG) (3):
- Gs2 (Glutamine synthetase 2)
- CG1578 (uncharacterized protein)
- Gs1 (Glutamine synthetase 1)

Carbon-nitrogen ligases, with glutamine as amido-n-donor (CNLIG-G) (8):
Nadsyn, CG17486, GatB, GatA, r, Pfas, AsnS, bur

Identifier: FBgg0000812
Parent terms: subgroup of Ligases (LIG)
Child terms with annotated genes: Unclassified carbon-nitrogen ligases (OCNLIG) (8); Cyclo-ligases (CLIG) (2); Acid-amino acid ligases (AALIG) (18); Acid-ammonia ligases (AMMLIG) (3); Carbon-nitrogen ligases, with glutamine as amido-n-donor (CNLIG-G) (8)
